Organism: Homo sapiens
Source: Harmonizome dataset HPO Gene-Disease Associations
Set type: phenotype
Association: gene-phenotype associations by mapping disease genes to disease phenotypes
Measurement: association by data aggregation

Genes (7):
KCNH2, KCNE1, KCNE2, KCNQ1, NAA10, SCN5A, SNTA1

Gene list: torsade de pointes
A type of ventricular tachycardia characterized by polymorphioc QRS complexes that change in amplitue and cycle length, and thus have the appearance of oscillating around the baseline in the EKG. (Human Phenotype Ontology, HP_0001664)
Link: http://compbio.charite.de/hpoweb/showterm?id=HP:0001664
